GO term: central nervous system development
Species: Sus scrofa
Database: Gene Ontology annotations
Description: The process whose specific outcome is the progression of the central nervous system over time, from its formation to the mature structure. The central nervous system is the core nervous system that serves an integrating and coordinating function. In vertebrates it consists of the brain and spinal cord. In those invertebrates with a central nervous system it typically consists of a brain, cerebral ganglia and a nerve cord.
Identifier: GO:0007417
Synonyms: CNS development
Parent terms: is a system development; is a animal gross anatomical part developmental process; part of nervous system development
Child terms with annotated genes: ventral midline development (1); brain development (242); microglia differentiation (5); spinal cord development (22); central nervous system morphogenesis (4); central nervous system maturation (3); preganglionic parasympathetic fiber development (8); central nervous system neuron differentiation (67); astrocyte differentiation (17); oligodendrocyte differentiation (23); establishment of blood-brain barrier (4); vertebrate eye-specific patterning (2)
Aspect: biological process
Evidence codes: IBA biological aspect of ancestor; IEA electronic annotation; ISS sequence or structural similarity

Genes annotated directly (3):
- B3GNT5 (UDP-GlcNAc:betaGal beta-1,3-N-acetylglucosaminyltransferase 5): involved in, ISS; IEA
- CHD7 (chromodomain helicase DNA binding protein 7): involved in, IBA; IEA
- RELN (reelin): involved in, IEA; IBA

Genes annotated directly: involved in, IBA (38):
- ACAN (aggrecan)
- ZEB1 (zinc finger E-box binding homeobox 1)
- CAPG (capping actin protein, gelsolin like)
- CYP26A1 (cytochrome P450 family 26 subfamily A member 1)
- HAPLN4 (hyaluronan and proteoglycan link protein 4)
- VAX2 (ventral anterior homeobox 2)
- CYP26B1 (cytochrome P450 family 26 subfamily B member 1)
- ZIC4 (Zic family member 4)
- EMX1 (empty spiracles homeobox 1)
- APP (amyloid beta precursor protein)
- VAX1 (ventral anterior homeobox 1)
- APLP1 (amyloid beta precursor like protein 1)
- DSCAML1 (DS cell adhesion molecule like 1)
- CYP26C1 (cytochrome P450 family 26 subfamily C member 1)
- MARCKSL1 (MARCKS like 1)
- TPP1 (tripeptidyl peptidase 1)
- HTT (huntingtin)
- HAPLN2 (hyaluronan and proteoglycan link protein 2)
- GSN (gelsolin)
- SCIN (scinderin)
- ZIC1 (Zic family member 1)
- ZIC2 (Zic family member 2)
- HAPLN1 (hyaluronan and proteoglycan link protein 1)
- MARCKS (myristoylated alanine rich protein kinase C substrate)
- BCAN (brevican)
- EMX2 (empty spiracles homeobox 2)
- HAPLN3 (hyaluronan and proteoglycan link protein 3)
- MNX1 (motor neuron and pancreas homeobox 1)
- SMO (smoothened, frizzled class receptor)
- ECRG4 (ECRG4 augurin precursor)
- NCAN (neurocan)
- APLP2 (amyloid beta precursor like protein 2)
- GBA2 (glucosylceramidase beta 2)
- SZT2 (SZT2 subunit of KICSTOR complex)
- ZIC5 (Zic family member 5)
- NOTO (notochord homeobox)
- SOX6 (SRY-box transcription factor 6)
- DSCAM (DS cell adhesion molecule)

Genes annotated directly: involved in, IEA (31):
A0A8W4FH84, ADGRA2, ALDH3A2, ALDH5A1, ANKLE2, CNTNAP1, DCLK1, DCLK2, DCX, DHX30, DMBX1, DNER, EIF2B2, EIF2B3, ELP3, ID3, LOC100736566, NHLH1, NHLH2, NRCAM, PAX6, PROX1, PROX2, PTPRZ1, ROBO1,
ROBO2, SEMA6B, SHH, SOX9, SPTBN1, ZBTB16

Further genes annotated to more specific terms (288):
AMIGO3, NRROS, SSBP3, CHRD, EPHA4, ANAPC7, PCM1, SALL3, UGP2, TMEM108, BGLAP, WNT3A, NRP1, CLP1, TRNP1, SOX21, UFC1, TMX2, MACROD2, WNT9B, VTN, KIF14, NEUROG2, PTPN11, FAIM2,
RHOA, HSPA5, SPTBN4, POU3F2, NUMBL, PROP1, PLXNA4, ME3, ATXN1, ZMIZ1, TAOK1, INHBA, MAP2, A0A8W4FNH7, B4GALT6, SEMA4C, DRAXIN, CUL4B, PAX4, SIN3A, LRP6, ECE2, OLIG1, CNTF, FXR1,
NKX2-6, RTN2, WNT3, EPHA7, EPHB3, CITED1, PAFAH1B1, MEIS3, MEIS2, KIF26A, NDNF, QKI, DIAPH1, SOX12, SALL1, PAPLN, LHX5, AMIGO1, EN1, DISC1, LHX8, VSTM5, TSKU, PBX2, JHY,
MACROH2A2, GRID2, TYROBP, CD3E, PLXNA1, SMC4, C5H12orf57, SLC1A1, DLL1, BRINP3, B4GALT5, AMIGO2, GSX2, FOXJ1, COQ8B, BMP7, UTP3, MFSD2A, MAG, PPT1, RAPGEF2, PBX1, PBX4, DCT, KCNE1,
NEUROG1, FEZF2, CLU, POU3F1, SOX3, CDK5RAP2, NEUROD1, C3, ZNF335, RTN4, NKX2-1, WNT1, POU3F3, ZNF365, NAV2, MACO1, WNT7A, TOX, PCDH18, CDK5R2, CCDC85C, GDNF, KDM4B, AKNA, HSD17B7,
ERBB4, SUN1, AGER, SOX1, SLIT2, MAST1, POU3F4, HESX1, NEUROD4, DAB2IP, LSR, OTX1, TPPP, FA2H, BRINP2, GRHL2, ATF5, DBX1, CNTN5, APOD, SEMA3A, MCPH1, CLN5, SRGAP2, ADGRG1,
SEMA3F, TUBB2B, EGR2, MXRA8, NNAT, GPR158, FOXC1, NDUFS4, SCT, COL4A1, GPM6B, PSEN1, CTNNB1, RTN4R, TRAPPC9, AKIRIN2, TBC1D23, CNTN6, ABCB6, MATCAP1, VPS51, PALS1, WNT2, CTNS, DLL4,
TIGD5, TBX20, OLIG2, KCNA1, NFIB, FOXG1, METTL14, SLC8A3, LOXL3, NIPBL, LHX1, SLC23A1, BRINP1, TREM2, RTN4RL2, TENM4, SHROOM4, NFASC, SETD1A, TNFRSF1A, ATF2, WNT5A, C1QA, LMTK1, SCYL2,
AFG2A, ASCL1, TYRO3, BPTF, ATP6AP2, SLC6A17, OGDH, UQCRQ, NEUROD2, PHOX2B, PKD1, DCTN1, CHD5, SOX14, DHX37, BTBD3, VIT, SEZ6L, PLXNB2, NARS1, LMX1A, SOX10, GIT2, SOX11, TGFB1,
LAMA1, HES5, C5AR1, ARHGAP35, SOX4, EIF2B5, ZPR1, IFNG, NOVA2, NCAPG2, AQP1, CCDC141, SMC2, CEND1, C21orf91, LAMB1, EPHB2, TBR1, STAT3, ATXN1L, CSF1R, BAG6, PTCHD1, CNTN1, CDK5R1,
NRP2, DNAJC30, SEZ6L2, PHOX2A, EOMES, LRRK2, FEZF1, MDK, VPS54, HSPG2, NR4A2, PTF1A, FOXB1, CENPF, SIX3, WDR62, S100A9, SPAST, GIT1, SEMA3E, CX3CR1, KIFBP, NTRK2, RAB3GAP1, EML1,
WHRN, ACKR3, CXCR4, HAP1, PLXNA3, WNT2B, NUMB, BLOC1S2, FUT1, FOXJ2, NR3C1, IER3IP1, FAT4
